Organism: Homo sapiens
Source: ChEA3 tissue library, circulatory
Content: genes co-expressed with the factor in samples of this tissue

Co-expressed genes (300):
ZGPAT, DUS1L, MRPL38, WRAP73, STK11IP, CEP131, ACD, RPUSD1, NELFB, TSEN54, CTU2, TAF6L, PUF60, C1orf159, MIIP, GPKOW, NUBP2, SPOUT1, PEX16, MRPS34, ATG4B, ZNF787, TOP1MT, SLC25A39, PRPF31,
TARBP2, GPATCH3, RBM42, ZBTB48, BRAT1, CSNK1G2, SLC66A1, DGCR6L, PAXX, ADCK5, E4F1, ENKD1, PPP1R16A, ADRM1, IDH3B, MRPL28, TMUB1, SIRT7, RBM38, TRABD, MCAT, RCE1, TELO2, SARS2, SAC3D1,
DDX54, SLC25A10, INTS11, THOC6, FBXL6, CHMP1A, ADISSP, KPTN, KATNB1, CDPF1, MRGBP, FO538757.1, FPGS, PRPF6, GFER, ATXN7L2, NOL12, YDJC, ATP6V0E2, AUP1, BRMS1, RAC3, ADAT3, CCDC22, HMG20B,
SLC66A2, ENDOG, POLR2E, WRAP53, ZNF707, THAP7, DECR2, DPH2, ARMC7, TRAF2, CPSF4, SSNA1, DEF8, COMMD5, SMYD5, SMPD2, COMTD1, KLHL17, RNF126, TRAF4, GAS2L1, WASH7P, PAQR4, TEDC2, UBTF,
MTG1, ELMO3, ARHGAP33, C19orf48P, UCK1, CCHCR1, SPR, POLRMT, YJU2, LRRC14, NOC4L, THAP4, CCDC137, RHOT2, CLUH, RNF220, ALYREF, AURKAIP1, MUTYH, RITA1, NOSIP, RGS19, RABL6, PTGES2, MYG1,
SPATA2L, LRRC45, BOP1, NABP2, DCXR, PEPD, UBAC1, DHX34, ZNF408, TRIM28, PQBP1, NDUFB11, DRC4, CYC1, HCN3, LRFN4, LIG1, MRPS2, RUSC1, EXOC3, TMEM86B, RNF166, APRT, DDX28, GPS1,
RRP1, STK32C, UBL4A, DNTTIP1, PAFAH1B3, LRFN1, AAMP, NRG2, ELP5, UQCRC1, BBLN, F12, TCF25, ATAD3A, SLC4A2, FAM229A, PDF, RASSF7, EMC9, ACTR5, OTUB1, FAM174C, ARF5, SYNGR2, NDUFS8,
TMEM222, TEAD4, PEX10, VARS2, ZMYND19, RPS6KA1, GPRIN1, UCKL1, EIF6, MLST8, CNTROB, TUFM, MAPK11, SELENOO, PEX14, CNIH2, ZDHHC12, NDUFV1, ALKBH4, ELFN2, RALY, DOHH, NCAPH2, SLC2A8, TMEM11,
PELP1, IRF3, SLC16A5, GRK6, SRRT, PAQR6, FAM110A, EDC4, WDR18, PMPCA, IRAK1, ATAD3B, HES4, PPCDC, PHB1, MRPL12, PARD6A, SMARCB1, TMEM160, TEDC1, TIMM17B, NADK, BCL2L12, PUSL1, ARHGAP39,
DYNC2I2, ZNF511, WDR46, MRPL2, STRA13, HSPBP1, PEMT, RPL8, NDUFS3, TMEM177, PIN1, MRPL11, TRAP1, EMC8, ZNF593, GPX4, POLD1, MBLAC1, RBFA, NSMF, C1QTNF12, DRG2, PANK4, POMGNT2, NMRAL1,
SURF2, FRMD8, CCDC106, BSG, MRPL4, ECE2, PCIF1, C19orf47, RHOV, ENTR1, SNRPB, CTNNBL1, MRPL41, PPM1J, MACROD1, PRICKLE3, BRD9, NHERF1, LIME1, HRAS, UBE2J2, DNLZ, CD320, TOMM40, TONSL,
NLE1, COQ9, DCTPP1, LRWD1, SNORC, PDCD2L, PSCA, CTU1, RHOF, H2AX, IQCC, MON1A, SNRNP70, PPFIA3, MRPL49, OGFOD2, GLTPD2, DNAAF3, CENPT, FBXO17, PRMT1, TUBG1, CCDC124, NUP85, ERI3

Transcription factor: CXXC1 (CXXC finger protein 1)
